Disease: retinitis pigmentosa 99
Species: Rattus norvegicus
Database: Alliance of Genome Resources disease annotations
Description: A retinitis pigmentosa that has material basis in mutation in the RLBP1 gene on chromosome 15q26.1.
Identifier: DOID:0061127
Synonyms: RP99
Parent terms: is a retinitis pigmentosa
Evidence codes: IEA electronic annotation

Associated genes (1):
- Idh3g (isocitrate dehydrogenase (NAD(+)) 3 non-catalytic subunit gamma): implicated via orthology, IEA based on IDH3G (Hsa)
